# GO0001104 rna polymerase ii transcription cofactor activity

Organism: Homo sapiens
Source: miEAA, miRWalk GO mature

microRNAs (72):
hsa-miR-421, hsa-miR-375-3p, hsa-miR-877-3p, hsa-miR-205-5p, hsa-miR-484, hsa-miR-26b-5p, hsa-miR-16-5p, hsa-miR-425-3p, hsa-miR-324-3p, hsa-miR-215-5p, hsa-miR-98-5p, hsa-miR-92b-3p, hsa-miR-103a-3p, hsa-miR-192-5p, hsa-miR-99a-5p, hsa-miR-186-5p, hsa-miR-197-3p, hsa-miR-17-5p, hsa-miR-423-5p, hsa-miR-326, hsa-miR-361-5p, hsa-miR-151a-3p, hsa-miR-208a-3p, hsa-miR-93-5p, hsa-miR-320a-3p,
hsa-let-7a-5p, hsa-miR-199a-3p, hsa-miR-185-5p, hsa-miR-23a-3p, hsa-miR-335-5p, hsa-miR-1229-3p, hsa-miR-30b-5p, hsa-miR-29c-3p, hsa-let-7e-5p, hsa-miR-26a-5p, hsa-miR-505-3p, hsa-miR-324-5p, hsa-miR-301b-3p, hsa-miR-181b-5p, hsa-miR-196a-5p, hsa-miR-378a-5p, hsa-miR-454-3p, hsa-miR-18a-3p, hsa-miR-877-5p, hsa-miR-766-3p, hsa-miR-10a-5p, hsa-miR-615-3p, hsa-miR-124-3p, hsa-miR-532-3p, hsa-miR-193b-3p,
hsa-miR-590-3p, hsa-miR-96-5p, hsa-let-7b-5p, hsa-miR-32-5p, hsa-miR-24-3p, hsa-miR-34a-5p, hsa-miR-328-3p, hsa-miR-125b-5p, hsa-miR-30c-5p, hsa-miR-23b-3p, hsa-miR-425-5p, hsa-miR-125a-5p, hsa-miR-342-3p, hsa-miR-149-5p, hsa-miR-3157-5p, hsa-miR-199a-5p, hsa-miR-100-5p, hsa-miR-101-3p, hsa-miR-331-3p, hsa-miR-1303, hsa-miR-744-5p, hsa-miR-31-5p
